# structural constituent of tooth enamel

Organism: Sus scrofa
Source: Gene Ontology annotations
Aspect: molecular function
Evidence codes: IBA biological aspect of ancestor; IEA electronic annotation

The action of a molecule that contributes to the structural integrity of tooth enamel.

Genes annotated directly (3):
- AMBN (ameloblastin): enables, IEA
- AMELX (amelogenin X-linked): enables, IBA
- ENAM (enamelin): enables, IBA

Identifier: GO:0030345
Parent terms: is a extracellular matrix structural constituent conferring compression resistance
